Gene list: LINC01672
Species: Homo sapiens
Database: Enrichr library lncHUB lncRNA Co-Expression
Set type: genes whose expression correlates most with the named gene across public RNA-seq samples
Resource: https://amp.pharm.mssm.edu/lnchub/

Genes (100):
- ADIG (adipogenin)
- AFAP1L2 (actin filament associated protein 1 like 2)
- B3GNT9 (UDP-GlcNAc:betaGal beta-1,3-N-acetylglucosaminyltransferase 9)
- BMP8A (bone morphogenetic protein 8a)
- BORCS7 (BLOC-1 related complex subunit 7)
- C16orf46 (chromosome 16 open reading frame 46)
- C16orf89 (chromosome 16 open reading frame 89)
- C22orf39 (chromosome 22 open reading frame 39)
- CACNA1I (calcium voltage-gated channel subunit alpha1 I)
- CITED2 (Cbp/p300 interacting transactivator with ED-rich tail 2)
- CLIC3 (CLIC family member 3)
- CLN5 (CLN5 lysosomal BMP synthase)
- CPQ (carboxypeptidase Q)
- CRYBG3 (crystallin beta-gamma domain containing 3)
- CYRIA (CYFIP related Rac1 interactor A)
- DIO1 (iodothyronine deiodinase 1)
- DIO2 (iodothyronine deiodinase 2)
- DRC11 (dynein regulatory complex subunit 11)
- DUOX1 (dual oxidase 1)
- DUOXA1 (dual oxidase maturation factor 1)
- EGR2 (early growth response 2)
- EIF2B2 (eukaryotic translation initiation factor 2B subunit beta)
- ENTREP1 (endosomal transmembrane epsin interactor 1)
- ESAM (endothelial cell adhesion molecule)
- FAM167A (family with sequence similarity 167 member A)
- FOSB (FosB proto-oncogene, AP-1 transcription factor subunit)
- FOXE1 (forkhead box E1)
- FSCN2 (fascin actin-bundling protein 2, retinal)
- GAL3ST3 (galactose-3-O-sulfotransferase 3)
- GOLGA8S (golgin A8 family member S)
- GRIN2C (glutamate ionotropic receptor NMDA type subunit 2C)
- HHEX (hematopoietically expressed homeobox)
- HIRA (histone cell cycle regulator)
- ID4 (inhibitor of DNA binding 4)
- IFTAP (intraflagellar transport associated protein)
- INPP5J (inositol polyphosphate-5-phosphatase J)
- IPCEF1 (interaction protein for cytohesin exchange factors 1)
- ISM1 (isthmin 1)
- IYD (iodotyrosine deiodinase)
- JUN (Jun proto-oncogene, AP-1 transcription factor subunit)
- KCNAB1 (potassium voltage-gated channel subfamily A regulatory beta subunit 1)
- KCNJ16 (potassium inwardly rectifying channel subfamily J member 16)
- KHDRBS2 (KH RNA binding domain containing, signal transduction associated 2)
- LIPG (lipase G, endothelial type)
- LPCAT2 (lysophosphatidylcholine acyltransferase 2)
- LRRC2 (leucine rich repeat containing 2)
- MATN2 (matrilin 2)
- MT1F (metallothionein 1F)
- MTCH1 (mitochondrial carrier 1)
- MUC15 (mucin 15, cell surface associated)
- NALF2 (NALCN channel auxiliary factor 2)
- NKX2-1 (NK2 homeobox 1)
- OR2W3 (olfactory receptor family 2 subfamily W member 3)
- OR4K2 (olfactory receptor family 4 subfamily K member 2)
- OR5W2 (olfactory receptor family 5 subfamily W member 2)
- OR9Q1 (olfactory receptor family 9 subfamily Q member 1)
- OTOS (otospiralin)
- PAX8 (paired box 8)
- PBX4 (PBX homeobox 4)
- PDE8B (phosphodiesterase 8B)
- PEBP1 (phosphatidylethanolamine binding protein 1)
- PEF1 (penta-EF-hand domain containing 1)
- PKHD1L1 (PKHD1 like 1)
- PLA2R1 (phospholipase A2 receptor 1)
- PLPP3 (phospholipid phosphatase 3)
- PPP1R14C (protein phosphatase 1 regulatory inhibitor subunit 14C)
- PROP1 (PROP paired-like homeobox 1)
- PRTG (protogenin)
- RAPGEF3 (Rap guanine nucleotide exchange factor 3)
- RGS8 (regulator of G protein signaling 8)
- RIOX2 (ribosomal oxygenase 2)
- RSPH6A (radial spoke head 6 homolog A)
- SDC2 (syndecan 2)
- SELENOV (selenoprotein V)
- SLC25A29 (solute carrier family 25 member 29)
- SLC26A4 (solute carrier family 26 member 4)
- SLC26A7 (solute carrier family 26 member 7)
- SLC35G3 (solute carrier family 35 member G3)
- SLC35G4 (solute carrier family 35 member G4)
- SLC4A5 (solute carrier family 4 member 5)
- SNTA1 (syntrophin alpha 1)
- SNX5 (sorting nexin 5)
- SORBS2 (sorbin and SH3 domain containing 2)
- ST6GAL2 (ST6 beta-galactoside alpha-2,6-sialyltransferase 2)
- SYTL3 (synaptotagmin like 3)
- TAAR5 (trace amine associated receptor 5)
- TBX22 (T-box transcription factor 22)
- TG (thyroglobulin)
- TMEM225 (transmembrane protein 225)
- TMEM50B (transmembrane protein 50B)
- TMT1A (thiol methyltransferase 1A)
- TPMT (thiopurine S-methyltransferase)
- TPO (thyroid peroxidase)
- TRMT9B (tRNA methyltransferase 9B (putative))
- TSHR (thyroid stimulating hormone receptor)
- TXNL1 (thioredoxin like 1)
- WSCD2 (WSC domain sialate O sulfotransferase 2)
- ZBED2 (zinc finger BED-type containing 2)
- ZMAT4 (zinc finger matrin-type 4)
- ZNF804B (zinc finger protein 804B)
